# autosomal dominant progressive external ophthalmoplegia 1

Organism: Xenopus tropicalis
Source: Alliance of Genome Resources disease annotations
Evidence codes: IEA electronic annotation

A chronic progressive external ophthalmoplegia that has material basis in heterozygous mutation in the POLG gene on chromosome 15q26.1.

Associated genes (1):
- polg (polymerase (DNA) gamma, catalytic subunit): implicated via orthology, IEA based on POLG (Hsa)

Identifier: DOID:0111521
Synonyms: PEOA1; progressive external ophthalmoplegia with mitochondrial DNA deletions, autosomal dominant, 1
Parent terms: is a autosomal dominant disease; is a chronic progressive external ophthalmoplegia
